Gene set: 19269367-TableS2
Species: Homo sapiens
Database: Harmonizome dataset GeneSigDB Published Gene Signatures
Study: PMID:19269367
Link: http://genesigdb.org/genesigdb/signaturedetail.jsp?signatureId=19269367-TableS2
Set type: PubMedID
Association: gene-PubMedID associations by PubMedID of publication reporting gene signature
Measurement: association by data aggregation

Genes (25):
SLCO3A1 ADRA2A SLC12A2 ELL3 SLC14A1 EPHB3 NR2E3 PSRC1 TNFRSF19 CFAP100 PTPRO CFI CDK6 ADORA1 ZBTB12 SOAT1 LGR5 SYNE4 AQP4 SOX9 OLFM4 ASCL2 CRLF1 CDC42EP1 KIF12
